# Atypical Endometrial Hyperplasia

Organism: Homo sapiens
Source: Harmonizome dataset DisGeNET Gene-Disease Associations
Set type: disease
Association: gene-disease associations curated from genetic association studies
Measurement: genetic association by data aggregation from genome-wide association and other genetic association studies

Genes (31):
RPSA, CTNND1, CDKN1C, NDC80, DDX1, PGR, RBP1, KRAS, MSH2, GNRHR, BCL2, MME, MLH1, CELSR2, APC, CSRP1, CTNNB1, ARID1A, RBL2, HRAS, PTEN, NOP53, LGALS1, MMP9, GLI1,
SMAD4, KISS1R, TP53, PCNA, PKM, KISS1

Link: https://www.disgenet.org/browser/0/1/0/C0349579
